# GOMF_3_5_CYCLIC_NUCLEOTIDE_PHOSPHODIESTERASE_ACTIVITY

Organism: Homo sapiens
Source: MSigDB 2026.2.Hs, GO molecular function

3',5'-cyclic-nucleotide phosphodiesterase activity

Members (25):
- ENPP1 (ectonucleotide pyrophosphatase/phosphodiesterase 1)
- PDE10A (phosphodiesterase 10A)
- PDE11A (phosphodiesterase 11A)
- PDE1A (phosphodiesterase 1A)
- PDE1B (phosphodiesterase 1B)
- PDE1C (phosphodiesterase 1C)
- PDE2A (phosphodiesterase 2A)
- PDE3A (phosphodiesterase 3A)
- PDE3B (phosphodiesterase 3B)
- PDE4A (phosphodiesterase 4A)
- PDE4B (phosphodiesterase 4B)
- PDE4C (phosphodiesterase 4C)
- PDE4D (phosphodiesterase 4D)
- PDE5A (phosphodiesterase 5A)
- PDE6A (phosphodiesterase 6A)
- PDE6B (phosphodiesterase 6B)
- PDE6C (phosphodiesterase 6C)
- PDE6G (phosphodiesterase 6G)
- PDE6H (phosphodiesterase 6H)
- PDE7A (phosphodiesterase 7A)
- PDE7B (phosphodiesterase 7B)
- PDE8A (phosphodiesterase 8A)
- PDE8B (phosphodiesterase 8B)
- PDE9A (phosphodiesterase 9A)
- PRUNE1 (prune exopolyphosphatase 1)

Exact source: GO:0004114
